Organism: Candida dubliniensis CD36
Source: Gene Ontology annotations
Aspect: molecular function
Evidence codes: IEA electronic annotation

Genes annotated directly (1):
- CD36_34770 (uncharacterized protein): enables, IEA

Further genes annotated to more specific terms (9):
CD36_01960, CD36_10560, CD36_26070, CD36_80980, CD36_87640, KIP1, KIP2, KIP3, KIP4

GO term: tubulin binding
Binding to monomeric or multimeric forms of tubulin, including microtubules.
Identifier: GO:0015631
Parent terms: is a cytoskeletal protein binding
Child terms with annotated genes: microtubule binding (9); beta-tubulin binding (1)
